Organism: Homo sapiens
Source: Harmonizome dataset TISSUES Text-mining Tissue Protein Expression Evidence Scores
Set type: tissue
Association: protein-tissue associations from automated text-mining of biomedical literature
Measurement: association by text-mining

Genes (4):
KRT8, CDH2, TIMP1, CD44

Set: sarcomatoid carcinoma cell
Sarcomatoid carcinoma (SARC) of the lung is defined in the most recent World Health Organization classification as poorly differentiated non-small cell carcinoma that contains a component of sarcoma or sarcoma-like elements. SARC tumors often occur as part of a heterogeneous lung tumor, rather than a tumor consisting of a pure cell type, and most pathologic series classify lung cancer as SARC when at least 10% of the tumor is composed of a sarcomatoid element based on histologic appearance and tissue marker studies. (BRENDA Tissue and Enzyme Source Ontology, BTO_0005190)
